Gene list: hsa-miR-4278
Species: Homo sapiens
Database: Harmonizome dataset TargetScan Predicted Conserved microRNA Targets
Link: http://www.targetscan.org/cgi-bin/targetscan/vert_70/targetscan.cgi?mirg=hsa-miR-4278
Set type: microRNA
Association: target gene-microRNA associations predicted using conserved miRNA seed sequences
Measurement: association by computational motif search

Genes (25):
EGFL8, HMG20B, SLC1A3, SLC12A6, TNFRSF9, RPP38-DT, STK16, SP6, FBXL16, CLIC4, CASK, HIC2, ACVRL1, NOS1, SYT2, SOBP, CELF3, PKD1, KMT2D, APPBP2, GFRA1, HNRNPU, SLC11A1, CLYBL, FOXP4
